Disease: sympathetic ophthalmia
Species: Xenopus tropicalis
Database: Alliance of Genome Resources disease annotations
Description: A panuveitis that is characterized by bilateral diffuse intraocular inflammation following penetrating trauma to an eye, has symptom blurry vision, watering, pain, and photophobia.
Identifier: DOID:12029
Synonyms: sympathetic ophthalmias; sympathetic uveitides; sympathetic uveitis
Parent terms: is a autoimmune disease of eyes, ear, nose and throat; is a panuveitis
Evidence codes: IEA electronic annotation

Associated genes (1):
- mhc2-dab (major histocompatibility complex, class II, DA beta): implicated via orthology, IEA based on HLA-DRB1 (Hsa)
